# b-lymphocyte

Organism: Homo sapiens
Source: Harmonizome dataset TISSUES Curated Tissue Protein Expression Evidence Scores
Set type: tissue
Association: protein-tissue associations by integrating evidence from manual literature curation
Measurement: association by literature curation

Any of the lymphocytes that have antibody molecules on the surface and comprise the antibody-secreting plasma cells when mature. (BRENDA Tissue and Enzyme Source Ontology, BTO_0000776)

Genes (568):
IL37 CHMP4A PAPOLA NEIL3 ITGA1 SYNGR3 STAP1 CR2 MASP1 SEBOX BEND5 CD14 RPS17 DEFB119 CDH5 ZNF20 CP BNIP3 VNN1 POU2F2 DUSP2 RTN4IP1 SSRP1 HP F12
CHST7 BMF SERPINA6 AMBP ANGPTL6 TMC6 SHBG SERPINC1 RPL7A LSM7 LPAR5 CFH NOP10 HACD3 DBH SC5D ITGB4 HRG RUNX1T1 PI4KAP2 LTA4H MRPS6 ERBIN BCAM BAK1
FCN2 CD83 ASAH1 C1RL PPP3R1 SPARCL1 CD48 ICAM1 APMAP SYK AICDA ATP13A1 SAA4 GOLM1 TCN1 LEPR EFCAB11 RGS1 GDE1 WDFY4 CTBP1 ADGRG6 GIMAP5 F13B APOC4
IL2RG LPAR4 ICAM2 PPM1J F2 MTOR C4BPA KERA HCK SMAP2 PLTP ZNF837 MMP9 GPSM2 IGFBP3 IBTK CEACAM1 PARP9 RO60 NRL SDCBP MDK CFI CCT6A SEC24B
PYM1 PLAGL2 COL6A3 NCAM1 SHH NECTIN1 PLXDC2 MRPL19 RRP36 MIA2 PARD6A KIT MFAP4 PRG4 FCER2 SERPINA10 FAP VAMP4 KNG1 TOR2A PTPRG ARSA JUN MBL2 ERAP2
STAT1 PTPRZ1 PON3 AHSG FLT4 ASGR2 TNXB CD163 COPZ2 DEFB125 PLA2G6 NRCAM TFEB HYOU1 ITIH1 MTFP1 HLA-DQA1 CNNM2 IHH ITGB3BP IGBP1 VAPA SCYL3 SIRPA LAMP2
SERPIND1 TIMMDC1 IMPDH2 MYO1G DEFB127 CCNQ SERPINF2 ADH5 BAX LDLR CTBP2 MS4A1 TAS2R14 CNTN2 EPB41L2 ADGRF5 F13A1 CTSD NKAP CFAP95 HABP2 LIPG C8B RPL37A SEC23B
MAN2A1 APOD CHL1 PTPRJ SEMA4B USP4 SLC7A7 ABI3 CRLF3 RFXANK PROC BTRC UBQLN2 CHST15 ZDHHC16 CLECL1 ATP6V1H HPX PFDN5 CPQ JAM2 TF EPHX2 GNLY OLFM1
PIAS1 SUN2 PPP1R8 ITIH2 EAF2 SERPINA1 NIPA1 POSTN CCNE2 ITCH CD44 ECPAS RNPS1 TCL1A BANK1 UCP2 LCN2 FGB CSF1R WIZ HLA-DRB1 PCTP GTF2H4 UBQLN1 RIPOR2
CPTP LILRB1 UBA7 FCGBP PLXNB1 LAMB1 CNTN4 CD70 C2 SUV39H1 CLU CDHR5 LRG1 CACNA2D1 SLC3A2 LGALS3BP MEMO1 FGA AFM AGT BPNT1 LAMP1 ITIH3 ITIH4 HDAC7
PUM3 OPTC MST1 ANGPTL3 MSC TNFRSF13B FUCA2 SQSTM1 TTR ECM1 F5 IL1RN LPXN CDH6 VCAM1 FCMR SELL MAPK14 FAT2 CFHR1 NFATC1 RHOH ENTPD5 SEC23A MERTK
ANPEP DNAAF10 HYAL1 SNAP23 IGFBP5 PAMR1 BLM SOD3 C5 PRAF2 BARD1 ICAM3 TPRG1L SEC24A CPB2 RPIA NOSIP ALCAM PZP CTSL EBI3 HLA-DRB5 RAB30 CD19 MEGF8
IGFALS MDGA1 DAZAP2 LAT2 FGG IL1R2 SLX1A GXYLT1 IL21R RACK1 SEPTIN1 FETUB BLNK EXOSC5 SERPINA5 KLKB1 SERPINF1 PLXND1 APOH FGL2 PON1 C1QA SERPINA3 BST1 A2M
BAP1 SMIM29 FAHD2A MPO GPLD1 INPP5D CA11 SUSD2 FBXO44 ARHGEF1 BCAP31 RDH14 ACTG1 TNN ITGA2B IGHM ZNF688 APOA2 L1CAM HOPX DCAF1 DPP4 CPN2 FN1 XPA
C4B NEO1 RINT1 APOL1 PLSCR3 DCAF6 SERPINA4 C9 ENPEP CD74 VWF EFNA4 HLA-DOB TMEM126B SEC22C ORM2 HLA-DQB1 UGT2B10 WBP1 ZNF148 BTD DEFB1 STK17B HLA-DPB1 NAIP
RPF1 ITGB1 LRR1 FCN3 SPIB PIAS2 GTF2H2 GLRX5 TASOR CLEC12A E2F3 TFPI MMRN2 SERPING1 IL13RA1 C6 LILRB5 HSPA9 HLA-DMB CPNE9 HLX C1R ING4 SERPINA7 RPS11
TAPBP A1BG SH2D2A ZNF581 SIRPB1 CFB AIP PLEKHF2 CD38 AOC3 GPSM3 DSC2 MMRN1 NTRK2 CDCA4 PGLYRP2 TIMP1 CLEC3B ANK1 TFRC C4A HEG1 ZMPSTE24 APOB APOF
HLA-DQB3 IL7R IL6ST LAMC1 DGLUCY LYVE1 PCYOX1 ICOSLG C7 IGHG3 GIT2 USF2 APCS TRMT2A HGFAC TNC ST6GALNAC4 SYTL1 ROBO4 MX1 STX5 G3BP2 RNASEH2C PHF11 BIK
LAMA2 SELENOH ALOX12B PDCL3 PKN2 QSOX1 FREM2 SAE1 F8 ADAMTSL4 C1S CSPG4 IGKV5-2 CCL3L1 CNDP1 AP4S1 APP THBS1 VDAC2 PPIG VDAC1 ZKSCAN4 CD27 C2CD3 ITGB3
HMGA1 NRP1 PSME3 FSTL1 AZGP1 SMC3 RNASE4 ADGRL4 PTGDS DGUOK DPEP2 ORM1 GAA ADAMDEC1 HSH2D GBE1 PTPRS CFP CD109 SOCS1 PSMB10 ITGB2 PIAS4 RPL28 ZBTB32
PVR HSPG2 HLA-DRA NFKBIE JCHAIN NIPA2 C4BPB ME2 VNN2 ENSA SIGLEC10 PIGR BCHE FGFR1 PTPRF PPP1R18 RUNX1 ALDH5A1 C8A B3GNT1 ACAN ATRN DRAP1 CNTN3 CNTN1
RPS3A DEFB106B CDH13 MINPP1 PTN VASN PLD2 IGHA2 F11 B2M ZFP69B DOK3 PARP3 CETP DEFB106A ADAMTS13 CASP8 E2F5 PICK1 C3 APOM CWC27 LCAT DSG2 GUSB
SYNE3 PLD4 COX4I1 MARCO TGFB1 ACE DEFB118 RPS28 CFL1 MALT1 MOSPD3 LUM SSR1 TIGAR GPR132 ISG20 PTPRM PROS1
